5-Methylcytosine
Homo sapiens, DSigDB

Evidence: text mining of abstracts

Genes named with it (19):
- APOBEC3B (apolipoprotein B mRNA editing enzyme catalytic subunit 3B): PMID 20889711, 20098412, 23803762, 23803762, 23870509, 21496894
- CDKN2A (cyclin dependent kinase inhibitor 2A): PMID 24135881, 25003799, 20543577, 21209038, 22749965
- DNMT1 (DNA methyltransferase 1): PMID 24735979, 24022990, 21735817, 21735817, 23954679, 23954679
- DNMT3A (DNA methyltransferase 3 alpha): PMID 22956508, 21141722, 23954679, 22134929, 21595664, 24291790
- DPPA3 (developmental pluripotency associated 3): PMID 21407207, 24322296, 22722204, 22868271, 23595900, 21460836
- IDH2 (isocitrate dehydrogenase (NADP(+)) 2): PMID 21690245, 23507484, 23630074, 23630074, 23630074, 24164308
- MBD2 (methyl-CpG binding domain protein 2): PMID 22448681, 24875481, 21811096, 24003136, 21896764, 20371518
- NANOGP8 (Nanog homeobox retrogene P8): PMID 24723429, 21689397, 24315853, 22052008, 23395962
- PITX2 (paired like homeodomain 2): PMID 23260135, 23260135, 22037496, 24069510, 21731699, 24448211
- ROS1 (ROS proto-oncogene 1, receptor tyrosine kinase): PMID 23034804, 24661881, 22325353, 24678721, 24898766, 23316050
- SLC22A3 (solute carrier family 22 member 3): PMID 21892189, 21689397, 23560077, 23499384, 23453809, 23395962
- TAF8 (TATA-box binding protein associated factor 8): PMID 24923910, 24167260, 24167255, 24910358, 22026756
- TDG (thymine DNA glycosylase): PMID 22327402, 22910204, 21817016, 23602152, 21940858, 24882006
- TET1 (tet methylcytosine dioxygenase 1): PMID 23339471, 22186736, 21451524, 22419071, 24050399, 24050399
- TET3 (tet methylcytosine dioxygenase 3): PMID 22750790, 21892189, 21407207, 24304661, 23184059, 24322296
- TP53 (tumor protein p53): PMID 24753249, 21380473, 22262850, 20005328, 21245046, 21245046
- TSC1 (TSC complex subunit 1): PMID 22956495, 21141722, 24466374, 21225233, 24120864, 23613894
- VIPR1 (vasoactive intestinal peptide receptor 1): PMID 23316048, 22560993, 20371518, 23195996, 22848106, 23994068
- YWHAG (tyrosine 3-monooxygenase/tryptophan 5-monooxygenase activation protein gamma): PMID 22157888, 21734233, 22200996, 24315485, 23705593, 24723429
